Organism: Homo sapiens
Source: DisGeNET, all sources
Class: Anatomical Abnormality

Score below 0.1, mostly text-mined (13):
- EGFR (epidermal growth factor receptor)
- FLT4 (fms related receptor tyrosine kinase 4)
- LCT (lactase)
- PLXNA2 (plexin A2)
- SGCD (sarcoglycan delta)
- SNAP25 (synaptosome associated protein 25)
- PKD2L1 (polycystin 2 like 1, transient receptor potential cation channel)
- DESI1 (desumoylating isopeptidase 1)
- FBLIM1 (filamin binding LIM protein 1)
- CHPT1 (choline phosphotransferase 1)
- GOPC (golgi associated PDZ and coiled-coil motif containing)
- DHDDS (dehydrodolichyl diphosphate synthase subunit)
- SLC35G1 (solute carrier family 35 member G1)

Disease: Recession
UMLS: C0333047
